Organism: Xenopus tropicalis
Source: Alliance of Genome Resources disease annotations
Evidence codes: IEA electronic annotation

Associated genes (1):
- ank2 (ankyrin 2, neuronal): implicated via orthology, IEA based on ANK2 (Hsa), Ank2 (Mmu)

Disease: ankyrin-B-related cardiac arrhythmia
A heart disease characterized by a broad spectrum of cardiac arrhythmias including; bradycardia, sinus arrhythmia, delayed conduction/conduction block, idiopathic ventricular fibrillation, and catecholaminergic polymorphic ventricular tachycardia that has material basis in heterozygous mutation in the ANK2 gene on chromosome 4q25-q26.
Identifier: DOID:0111700
Synonyms: ANK2-RELATED DISORDER; ankyrin-B syndrome
Parent terms: is a autosomal dominant disease; is a Cardiac Arrhythmias
